GO term: positive regulation of central B cell tolerance induction
Species: Canis lupus familiaris
Database: Gene Ontology annotations
Description: Any process that activates or increases the frequency, rate, or extent of central B cell tolerance induction.
Identifier: GO:0002897
Synonyms: up regulation of central B cell tolerance induction; up-regulation of central B cell tolerance induction; upregulation of central B cell tolerance induction
Parent terms: is a positive regulation of central tolerance induction; is a positive regulation of B cell tolerance induction; is a regulation of central B cell tolerance induction
Regulates: positively regulates central B cell tolerance induction
Aspect: biological process
Evidence codes: IEA electronic annotation

Genes annotated directly (1):
- FOXJ1 (forkhead box J1): involved in, IEA
